GO term: 3'-phosphoadenosine 5'-phosphosulfate transport
Species: Caenorhabditis elegans
Database: Gene Ontology annotations
Description: The directed movement of 3'-phosphoadenosine 5'-phosphosulfate, a naturally occurring mixed anhydride synthesized from adenosine 5'-phosphosulfate, into, out of or within a cell, or between cells, by means of some agent such as a transporter or pore.
Identifier: GO:0046963
Synonyms: 3'-phosphoadenosine 5'-phosphosulphate transport; adenosine 3'-phosphate 5'-phosphosulfate transport; PAPS transport
Parent terms: is a purine ribonucleotide transport; is a adenine nucleotide transport; is a sulfur compound transport
Child terms with annotated genes: 3'-phospho-5'-adenylyl sulfate transmembrane transport (2)
Aspect: biological process
Evidence codes: IBA biological aspect of ancestor; IDA direct assay

Genes annotated directly (2):
- pst-1 (Adenosine 3'-phospho 5'-phosphosulfate transporter 1): involved in, IDA PMID:20529843; IBA
- pst-2 (Adenosine 3'-phospho 5'-phosphosulfate transporter 2): involved in, IDA PMID:20529843; IBA
